# Kinome_126

Organism: Homo sapiens
Source: DSigDB
Evidence: kinase inhibitor profiling, Roche panel

Targets (5):
- STK17A (serine/threonine kinase 17a): Ki 12.5893 nM
- CDC7 (cell division cycle 7): Ki 6.30957 nM
- CLK4 (CDC like kinase 4): Ki 5.01187 nM
- FLT3 (fms related receptor tyrosine kinase 3): Ki 12.5893 nM
- MELK (maternal embryonic leucine zipper kinase): Ki 6.30957 nM
